microRNA set: inorganic cation transmembrane transporter activity
Species: Homo sapiens
Database: miEAA, miRPathDB GO Molecular function mature

microRNAs (6):
hsa-miR-196b-5p, hsa-miR-3201, hsa-miR-4710, hsa-miR-4791, hsa-miR-8088, hsa-miR-451a
